Organism: Homo sapiens
Source: Harmonizome dataset HMDB Metabolites of Enzymes
Set type: metabolite
Association: protein-metabolite associations by manual literature curation
Measurement: association by literature curation

Genes (24):
NFS1 GOT1 SLC3A2 CTH ANPEP PPCS GCLM CARS2 CSAD CDO1 GOT2 CARS1 PCYOX1 SLC7A8 GSS MGMT CBS SLC19A3 MOCOS SLC16A10 GGCT LAP3 QPCT GCLC

Gene list: L-Cysteine
An optically active form of cysteine having L-configuration. (Chemical Entities of Biological Interest Ontology, CHEBI_17561)
Link: http://www.hmdb.ca/metabolites/HMDB00574
